# GOBP_REGULATION_OF_LIPID_TRANSPORT

Organism: Mus musculus
Source: MSigDB 2026.2.Mm, GO biological process

regulation of lipid transport

Members (163):
Spp1, Il1a, Ces1g, Acsl1, Pla2r1, Angptl3, Apoa1, Ces1a, Fabp3, Abca8a, Retn, Nfkb1, Washc1, Ren1, Syk, Dennd5b, Lipg, Anxa2, Pltp, Acsl6, Ecrg4, Pparg, Acsl5, Igfbp3, Tmf1,
Il1b, Gdf9, P2ry2, Zdhhc8, Abca5, Repin1, Abca13, Sec24a, Agtr1a, Acsl4, Kdm5b, Gpihbp1, Cry1, Cyp4f15, Triap1, Scp2, Crhr1, C1qtnf1, Cry2, Tnfrsf11a, Thbs1, Vapa, Mif, Gps2, Egf,
Abca3, Hrh3, Xrcc4, Ptges, Sirt1, Myb, Pla2g6, Erfe, Ntsr1, Atp5pf, Mfn2, Pcsk9, Nkx3-1, Pla2g10, Hbp1, Cyp19a1, Lrp1, Eprs1, Abca12, Abcg4, Sstr4, Agtr2, Mapk9, Map2k6, Prelid1,
Lrat, Bmp6, Tnfsf11, Atp8a2, Furin, Cyp2j5, Abcb4, Apoc3, Tspo, Rpl36, Sar1b, Abca1, Lipc, Dbi, Ttc39b, Yjefn3, Eepd1, Abca8b, Naxe, Nr1h3, Apoc1, Pla2g3, Atp8a1, Mapk3, Cav1,
Akt1, Nucb2, Pla2g7, Pomc, Gsk3b, Trem2, Avpr1b, Ces1f, Arv1, Dab2, Lpcat3, Gsk3a, Edn1, Apoa2, Ghrl, Abcg1, Runx1, Oxt, Akt2, Galr1, Shh, Ptch1, Fasl, Nfkbia, Nus1,
Commd1, Mpo, Itgb3, Srebf2, Lamtor1, Tmem30a, Irs2, Tac1, Crh, Gal, Pla2g4a, Ces1e, Nrg1, Tmem97, Fis1, Agt, Nr1h2, Abca7, Kcnk9, Apoc2, Apoa4, Pon1, Pitpnm2, Osbpl6, Surf4,
Itgav, P2rx7, Abca2, Irak1, Apoe, Adipoq, Hrh2, Prap1, Ldlrap1, Ptpn11, Lpl, Nmb, Angptl4

Exact source: GO:0032368
